microRNA set: negative regulation of ubiquitin-specific protease activity (GO:2000157)
Species: Homo sapiens
Database: miEAA, GO Annotations indirect mature

microRNAs (18):
hsa-miR-135b-3p, hsa-miR-155-5p, hsa-miR-203a-3p, hsa-miR-222-3p, hsa-miR-26b-5p, hsa-miR-27b-3p, hsa-miR-30c-5p, hsa-miR-30e-3p, hsa-miR-3674, hsa-miR-373-3p, hsa-miR-3929, hsa-miR-4438, hsa-miR-4478, hsa-miR-5680, hsa-miR-615-3p, hsa-miR-6806-5p, hsa-miR-92a-3p, hsa-miR-92b-3p
